Term: neostriatum
Species: Homo sapiens
Database: TISSUES (Jensen lab), knowledge channel; confidence from 1 to 5
Description: The neostriatum is a compound structure comprised of the putamen and caudate nucleus. In birds, it also includes the high vocal center; it has evolved into a structure nowadays called nidopallium.
Identifier: BTO:0000418
Parent terms: part of corpus striatum
Child terms with annotated genes: caudate nucleus (118)
Aspect: BrendaTissueOBO

Genes annotated directly: confidence 4, UniProtKB-RC (118):
- HS3ST5 (heparan sulfate-glucosamine 3-sulfotransferase 5)
- DEAF1 (DEAF1 transcription factor)
- CHP2 (calcineurin like EF-hand protein 2)
- PSMC6 (proteasome 26S subunit, ATPase 6)
- UBE2G1 (ubiquitin conjugating enzyme E2 G1)
- SIRPB1 (signal regulatory protein beta 1)
- RERG (RAS like estrogen regulated growth inhibitor)
- RGS14 (regulator of G protein signaling 14)
- SLC14A1 (solute carrier family 14 member 1 (Kidd blood group))
- PRCC (proline rich mitotic checkpoint control factor)
- USP39 (ubiquitin specific peptidase 39)
- HAP1 (huntingtin associated protein 1)
- THEMIS (thymocyte selection associated)
- FDXR (ferredoxin reductase)
- H3C11 (H3 clustered histone 11)
- ENO2 (enolase 2)
- MRFAP1 (Morf4 family associated protein 1)
- SYT5 (synaptotagmin 5)
- SRSF2 (serine and arginine rich splicing factor 2)
- ECEL1 (endothelin converting enzyme like 1)
- EPOR (erythropoietin receptor)
- METTL24 (methyltransferase like 24)
- PEX10 (peroxisomal biogenesis factor 10)
- REM1 (RRAD and GEM like GTPase 1)
- NFIC (nuclear factor I C)
- APBB1 (amyloid beta precursor protein binding family B member 1)
- EVI2A (ecotropic viral integration site 2A)
- SCP2 (sterol carrier protein 2)
- KCTD1 (potassium channel tetramerization domain containing 1)
- S1PR3 (sphingosine-1-phosphate receptor 3)
- SLC4A8 (solute carrier family 4 member 8)
- NYAP1 (neuronal tyrosine phosphorylated phosphoinositide-3-kinase adaptor 1)
- H3C10 (H3 clustered histone 10)
- AP1S1 (adaptor related protein complex 1 subunit sigma 1)
- TOB1 (transducer of ERBB2, 1)
- BTN2A2 (butyrophilin subfamily 2 member A2)
- ZNF133 (zinc finger protein 133)
- SPOCK3 (SPARC (osteonectin), cwcv and kazal like domains proteoglycan 3)
- H3C12 (H3 clustered histone 12)
- MAPK10 (mitogen-activated protein kinase 10)
- PTGES3 (prostaglandin E synthase 3)
- SCG2 (secretogranin II)
- TSPAN14 (tetraspanin 14)
- HOXD1 (homeobox D1)
- PCCB (propionyl-CoA carboxylase subunit beta)
- TUBA8 (tubulin alpha 8)
- AIDA (axin interactor, dorsalization associated)
- H3C8 (H3 clustered histone 8)
- AIFM3 (AIF family member 3)
- MRPL10 (mitochondrial ribosomal protein L10)
- NME9 (NME/NM23 family member 9)
- FARS2 (phenylalanyl-tRNA synthetase 2, mitochondrial)
- GRID1 (glutamate ionotropic receptor delta type subunit 1)
- PPFIA2 (PPFI scaffold protein A2)
- SLC39A12 (solute carrier family 39 member 12)
- RALB (RAS like proto-oncogene B)
- HMBOX1 (homeobox containing 1)
- PNKD (PNKD metallo-beta-lactamase domain containing)
- DNALI1 (dynein axonemal light intermediate chain 1)
- MFRP (membrane frizzled-related protein)
- TMEM185B (transmembrane protein 185B)
- CACNG4 (calcium voltage-gated channel auxiliary subunit gamma 4)
- RAP2C (RAP2C, member of RAS oncogene family)
- JAKMIP1 (janus kinase and microtubule interacting protein 1)
- GDPD2 (glycerophosphodiester phosphodiesterase domain containing 2)
- ARHGEF33 (Rho guanine nucleotide exchange factor 33)
- PNPLA5 (patatin like domain 5, triacylglycerol lipase)
- LINC03122 (long independently transcribed non-coding RNA 3122)
- CYB561 (cytochrome b561)
- NDEL1 (nudE neurodevelopment protein 1 like 1)
- DKFZP761J1410
- H3C2 (H3 clustered histone 2)
- GLTP (glycolipid transfer protein)
- KCNIP3 (potassium voltage-gated channel interacting protein 3)
- CFAP52 (cilia and flagella associated protein 52)
- SMOC1 (SPARC related modular calcium binding 1)
- SLC25A12 (solute carrier family 25 member 12)
- CCDC77 (coiled-coil domain containing 77)
- CLEC18A (C-type lectin domain family 18 member A)
- HOXA10 (homeobox A10)
- P2RY13 (purinergic receptor P2Y13)
- CHN2 (chimerin 2)
- HARS1 (histidyl-tRNA synthetase 1)
- H3C1 (H3 clustered histone 1)
- ACSF2 (acyl-CoA synthetase family member 2)
- STMN4 (stathmin 4)
- CWF19L1 (CWF19 like cell cycle control factor 1)
- RUNDC3A (RUN domain containing 3A)
- ARL8A (ARF like GTPase 8A)
- IMP4 (IMP U3 small nucleolar ribonucleoprotein 4)
- YWHAE (tyrosine 3-monooxygenase/tryptophan 5-monooxygenase activation protein epsilon)
- TMEM128 (transmembrane protein 128)
- EHHADH (enoyl-CoA hydratase and 3-hydroxyacyl CoA dehydrogenase)
- NR2E1 (nuclear receptor subfamily 2 group E member 1)
- LAMP5 (lysosome associated membrane protein 5)
- H3C7 (H3 clustered histone 7)
- HTT (huntingtin)
- COPZ1 (coat protein complex I subunit zeta 1)
- TMEM165 (transmembrane protein 165)
- GNA14 (G protein subunit alpha 14)
- RAB4A (RAB4A, member RAS oncogene family)
- RLBP1 (retinaldehyde binding protein 1)
- C1orf35 (chromosome 1 open reading frame 35)
- H3C4 (H3 clustered histone 4)
- SLC22A1 (solute carrier family 22 member 1)
- CYP46A1 (cytochrome P450 family 46 subfamily A member 1)
- H3C3 (H3 clustered histone 3)
- SQSTM1 (sequestosome 1)
- H3C6 (H3 clustered histone 6)
- PRPF40B (pre-mRNA processing factor 40B)
- ALDH7A1 (aldehyde dehydrogenase 7 family member A1)
- RPS6KA5 (ribosomal protein S6 kinase A5)
- HEBP1 (heme binding protein 1)
- S100A1 (S100 calcium binding protein A1)
- FOXRED1 (FAD dependent oxidoreductase domain containing 1)
- TSNAX (translin associated factor X)
- PTGS1 (prostaglandin-endoperoxide synthase 1)
- MCAT (malonyl-CoA-acyl carrier protein transacylase)
